D-glucose:sodium symporter activity
Canis lupus familiaris, Gene Ontology annotations

Enables the transfer of a solute or solutes from one side of a membrane to the other according to the reaction: D-glucose(out) + Na+(out) = D-glucose(in) + Na+(in).

Identifier: GO:0005412
Synonyms: glucose:sodium symporter activity; sodium/glucose symporter activity
Parent terms: is a carbohydrate:monoatomic cation symporter activity; is a solute:sodium symporter activity; is a D-glucose transmembrane transporter activity
Aspect: molecular function
Evidence codes: IDA direct assay; IEA electronic annotation

Genes annotated directly (1):
- SLC5A3 (solute carrier family 5 member 3): enables, IDA PMID:7537337; IEA

Genes annotated directly: enables, IEA (7):
SLC5A1, SLC5A4, SLC5A9, SLC5A2, SLC5A11, SLC5A10, LOC607647
